Organism: Mus musculus
Source: Enrichr library MGI Mammalian Phenotype 2017
Set type: genes associated with a phenotype

Genes (21):
Aldh2, Atp1a3, Atp8a2, Bace1, Cdh23, Chrnb3, CMAHP, Elmod1, Fgf11, Fmr1, Glra1, Kcnh5, Lats2, Npas3, Ntsr1, Plp1, Shank3, Slc12a6, Sp4, Vdr, Xylb

Gene list: MP:0001486 abnormal startle reflex
